Organism: Caenorhabditis elegans
Source: Alliance of Genome Resources curated wild-type expression

Genes expressed here (3):
- fkh-2 (Forkhead box protein fkh-2): (Nematoda Life Stage, in situ reporter) PMID:11044397
- pal-1 (Homeobox protein pal-1): (Nematoda Life Stage, immunohistochemistry) PMID:11133155
- pes-1 (Forkhead box protein pes-1): (Nematoda Life Stage, in situ reporter) PMID:8162851

Structure: Dpap
embryonic cell
Identifier: WBbt:0006054
Parent terms: is a embryonic cell
